Organism: Mus musculus
Source: miEAA, miRWalk GO mature

microRNAs (7):
mmu-miR-122-5p mmu-miR-124-3p mmu-miR-140-5p mmu-miR-15a-5p mmu-miR-340-5p mmu-miR-362-5p mmu-miR-758-3p

microRNA set: GO0006520 cellular amino acid metabolic process
